# TRA2A

Organism: Homo sapiens
Source: Enrichr library BioPlex 2017
Set type: proteins that physically interact with the named protein or belong to its complex
Resource: http://bioplex.hms.harvard.edu/

Genes (75):
APOBEC3D, APOBEC3F, CASC3, CLK1, CLK2, CLK3, CSNK1E, DAP3, ELAVL2, GAPDHS, GAR1, H2AC11, ISY1, LARP1, LARP1B, LARP7, LUC7L, LUC7L2, MEPCE, MKRN1, MOV10, MRPL34, MRPS10, MRPS11, MRPS14,
MRPS15, MRPS18C, MRPS2, MRPS22, MRPS23, MRPS25, MRPS26, MRPS31, MRPS33, MRPS35, MRPS5, MRPS6, MRPS7, MRPS9, MTERF3, NCBP3, NCOA5, NGRN, NKAPD1, PABPC1, PABPC4, PABPC4L, PAIP1, PHAX, PNN,
PPIG, PTCD1, PTCD3, RBBP6, RPL26L1, RRP9, SNIP1, SNRNP70, SNRPN, SRRM1, SRRM2, SRSF10, SRSF12, SRSF8, SYF2, THRAP3, TRA2B, TRUB2, TWNK, U2AF2, UPF1, WDR33, YTHDC1, ZC3H18, ZFR
